Organism: Gallus gallus
Source: miEAA, GO Annotations indirect mature

microRNAs (1):
- gga-miR-124a-3p

microRNA set: fibronectin binding (GO:0001968)
